# SKY1

Organism: Saccharomyces cerevisiae
Source: YeastEnrichr library PPI Hubs BioGRID 2018
Set type: interaction partners of the named gene

Genes (74):
GCN2 HCA4 SSA1 VHS3 RSP5 DBP9 ABP140 DBP2 CRZ1 ARP2 RPT3 HRB1 UTP25 LSB3 RTK1 ARP8 DPS1 UBP10 MSL5 DEG1 DRE2 FOX2 NPL3 MUD2 UBP7
MNR2 IMA1 DDR48 CCR4 CKI1 UBP6 VHS1 SCH9 YLR410W-A YAP3 GBP2 AVT3 UBP15 UME1 TOM1 ISW1 TOR1 YMR114C SLX5 SKA1 CSA1 SBP1 VTC1 STM1 MDG1
YNG2 SRSF1 DHH1 MCM4 JHD2 ALY2 HRR25 CRM1 KIN82 MET2 YML045W-A DRS1 SSB2 ARC1 GIS2 BUD21 SPT21 DIS3 PUF2 SIP5 RPN2 CNS1 SCS2 YIL082W-A
